late endosomal microautophagy
Drosophila melanogaster, Gene Ontology annotations

The autophagy process by which cytosolic proteins targeted for degradation are tagged with a chaperone and are directly transferred into and degraded in a late endosomal compartment.

Identifier: GO:0061738
Parent terms: is a microautophagy
Aspect: biological process
Evidence codes: IMP mutant phenotype

Genes annotated directly (1):
- Hsc70-4 (Heat shock protein 70 cognate 4): involved in, IMP PMID:26590345
